Organism: Homo sapiens
Source: GTRD 20.06 (part 6 of 9)
Method: at least one ChIP-seq meta-cluster of the factor in the promoter, -1000 to +100 bp from the transcription start site

Bound genes, continued:
IRAG1, IRAG1-AS1, IRAK1, IRAK1BP1, IRAK2, IRAK3, IRAK4, IREB2, IRF1, IRF2, IRF2-DT, IRF2BP1, IRF2BP2, IRF2BPL, IRF3, IRF5, IRF5P1, IRF6, IRF7, IRF8, IRF9, IRGM, IRGQ, IRS1, IRS2,
IRX3, IRX4, IRX4-DT, IRX5, IRX6, ISCA1, ISCA2, ISCU, ISG15, ISG20, ISG20L2, ISL1, ISL1-DT, ISL2, ISLR2, ISLR2-AS1, ISM1, ISM2, ISOC1, ISOC2, IST1, ISX, ISY1, ISY1-RAB43, ISYNA1,
ITCH, ITFG1, ITFG2, ITFG2-AS1, ITGA1, ITGA11, ITGA2, ITGA2B, ITGA3, ITGA4, ITGA5, ITGA6, ITGA7, ITGA9, ITGA9-AS1, ITGAE, ITGAL, ITGAM, ITGAV, ITGAX, ITGB1, ITGB1-DT, ITGB1BP1, ITGB1BP2, ITGB2,
ITGB2-AS1, ITGB3, ITGB3BP, ITGB4, ITGB5, ITGB7, ITGB8, ITGB8-AS1, ITIH1, ITIH3, ITIH4, ITIH5, ITK, ITLN2, ITM2A, ITM2B, ITM2BP1, ITM2C, ITPA, ITPK1, ITPKA, ITPKB, ITPKB-IT1, ITPKC, ITPR1,
ITPR1-DT, ITPR2, ITPR3, ITPRID2, ITPRIP, ITPRIPL1, ITPRIPL2, ITSN1, ITSN2, IVD, IVNS1ABP, IWS1, IYD, IZUMO1, IZUMO1R, IZUMO2, IZUMO4, JADE1, JADE2, JADE3, JAG1, JAG2, JAGN1, JAK1, JAK2,
JAK3, JAKMIP1, JAKMIP1-DT, JAKMIP2-AS1, JAKMIP3, JAM3, JAML, JARID2, JARID2-AS1, JAZF1, JCAD, JCHAIN, JDP2, JHY, JKAMP, JMJD1C, JMJD1C-AS1, JMJD4, JMJD6, JMJD7, JMJD7-PLA2G4B, JMJD8, JMY, JOSD1, JOSD2,
JPH1, JPH2, JPH3, JPT1, JPT2, JPX, JRK, JRKL, JSRP1, JTB, JTB-DT, JTBP1, JUN, JUNB, JUND, JUP, KALRN, KANK1, KANK2, KANK3, KANSL1, KANSL1-AS1, KANSL1L, KANSL2, KANSL3,
KANTR, KARS1, KASH5, KAT14, KAT2A, KAT2B, KAT5, KAT6A, KAT6B, KAT7, KAT8, KATNA1, KATNAL1, KATNAL2, KATNB1, KATNBL1, KATNIP, KAZALD1, KAZALD1-DT, KAZN, KBTBD11, KBTBD11-AS1, KBTBD11-OT1, KBTBD12, KBTBD13,
KBTBD2, KBTBD3, KBTBD4, KBTBD6, KBTBD6-DT, KBTBD7, KBTBD8, KC877392.1, KCMF1, KCNA1, KCNA2, KCNA3, KCNA4, KCNA5, KCNA6-AS1, KCNA7, KCNAB2, KCNB1, KCNB2, KCNC1, KCNC2, KCNC3, KCNC4, KCNC4-DT, KCND1,
KCND2, KCND3, KCND3-IT1, KCNE3, KCNF1, KCNG1, KCNG2, KCNG3, KCNH1, KCNH2, KCNH3, KCNH4, KCNH5, KCNH6, KCNH7, KCNH8, KCNIP1, KCNIP1-AS1, KCNIP1-OT1, KCNIP2, KCNIP2-AS1, KCNIP3, KCNIP4, KCNJ10, KCNJ11,
KCNJ12, KCNJ14, KCNJ15, KCNJ2, KCNJ2-AS1, KCNJ3, KCNJ4, KCNJ5, KCNJ5-AS1, KCNJ6, KCNJ8, KCNK1, KCNK10, KCNK12, KCNK13, KCNK15, KCNK17, KCNK2, KCNK3, KCNK4, KCNK4-CATSPERZ, KCNK5, KCNK6, KCNK7, KCNMA1,
KCNMB2, KCNMB4, KCNN1, KCNN2, KCNN3, KCNN4, KCNQ1, KCNQ1-AS1, KCNQ1OT1, KCNQ2, KCNQ3, KCNQ4, KCNQ5, KCNS2, KCNS3, KCNT1, KCNV1, KCP, KCTD1, KCTD10, KCTD11, KCTD12, KCTD13, KCTD14, KCTD15,
KCTD16, KCTD17, KCTD18, KCTD19, KCTD2, KCTD20, KCTD21, KCTD21-AS1, KCTD3, KCTD5, KCTD6, KCTD7, KCTD8, KCTD9, KDELR1, KDELR2, KDELR3, KDM1A, KDM1B, KDM2A, KDM2B, KDM3A, KDM3B, KDM4A, KDM4B,
KDM4C, KDM4D, KDM5A, KDM5B, KDM5C, KDM6A, KDM6B, KDM7A, KDM7A-DT, KDM8, KDR, KDSR, KDSR-DT, KEAP1, KEL, KGD4, KHDC1, KHDC1-AS1, KHDC4, KHDRBS1, KHDRBS3, KHK, KHNYN, KHSRP, KIAA0040,
KIAA0232, KIAA0319, KIAA0319L, KIAA0513, KIAA0586, KIAA0753, KIAA0825, KIAA0930, KIAA1143, KIAA1143P2, KIAA1191, KIAA1191P2, KIAA1217, KIAA1328, KIAA1328P1, KIAA1549, KIAA1549L, KIAA1586, KIAA1614, KIAA1671, KIAA1755, KIAA1958, KIAA2013, KIAA2013P1, KICS2,
KIDINS220, KIF11, KIF12, KIF13A, KIF13B, KIF14, KIF15, KIF16B, KIF17, KIF18A, KIF18B, KIF19, KIF1A, KIF1B, KIF1C, KIF20A, KIF20B, KIF21A, KIF21B, KIF22, KIF23, KIF23-AS1, KIF25, KIF26A, KIF26B,
KIF27, KIF2A, KIF2C, KIF3A, KIF3B, KIF3C, KIF4A, KIF4B, KIF5A, KIF5B, KIF5C, KIF6, KIF7, KIF9, KIFAP3, KIFBP, KIFC1, KIFC2, KIFC3, KIN, KIRREL2, KIRREL3, KIRREL3-AS3, KISS1R, KIT,
KITLG, KIZ, KL, KLB, KLC1, KLC2, KLC3, KLC4, KLF1, KLF10, KLF11, KLF13, KLF14, KLF15, KLF16, KLF2, KLF2-DT, KLF3, KLF4, KLF5, KLF6, KLF7, KLF8, KLHDC1, KLHDC10,
KLHDC2, KLHDC3, KLHDC4, KLHDC7A, KLHDC7B, KLHDC8A, KLHDC8B, KLHDC9, KLHL10, KLHL11, KLHL12, KLHL14, KLHL17, KLHL18, KLHL2, KLHL20, KLHL21, KLHL22, KLHL24, KLHL25, KLHL26, KLHL27, KLHL28, KLHL3, KLHL32,
KLHL35, KLHL36, KLHL42, KLHL5, KLHL6, KLHL7, KLHL8, KLHL9, KLK1, KLK10, KLK11, KLK13, KLK15, KLK2, KLK3, KLK4, KLK6, KLK7, KLK8, KLK9, KLKB1, KLKP1, KLLN, KLRD1, KLRG1,
KLRG2, KLRK1-AS1, KMT2A, KMT2B, KMT2C, KMT2D, KMT2E, KMT5A, KMT5B, KMT5C, KNDC1, KNL1, KNOP1, KNSTRN, KNTC1, KPNA1, KPNA2, KPNA2P1, KPNA3, KPNA4, KPNA5, KPNA6, KPNA7, KPNB1, KPNB1-DT,
KPTN, KRABD1, KRABD2, KRABD3, KRABD4, KRABD5, KRAS, KRCC1, KREMEN1, KREMEN2, KRI1, KRIT1, KRR1, KRT10, KRT10-AS1, KRT13, KRT15, KRT16, KRT17, KRT18, KRT18P14, KRT18P15, KRT18P25, KRT18P34, KRT18P39,
KRT18P4, KRT18P41, KRT18P54, KRT18P55, KRT18P56, KRT18P58, KRT18P59, KRT18P63, KRT19, KRT223P, KRT23, KRT31, KRT36, KRT4, KRT40, KRT42P, KRT5, KRT6B, KRT7, KRT7-AS, KRT72, KRT73-AS1, KRT77, KRT78, KRT8,
KRT80, KRT81, KRT83, KRT87P, KRT8P12, KRT8P14, KRT8P20, KRT8P33, KRT8P35, KRTAP1-5, KRTAP10-10, KRTAP10-4, KRTAP10-5, KRTAP10-6, KRTAP10-7, KRTAP12-2, KRTAP12-3, KRTAP17-1, KRTAP2-1, KRTAP2-4, KRTAP5-5, KRTAP5-7, KRTAP5-AS1, KRTAP9-9, KRTCAP2,
KRTCAP3, KRTDAP, KSR1, KSR2, KTI12, KTN1, KTN1-AS1, KXD1, KYAT1, KYAT3, L1CAM, L2HGDH, L3HYPDH, L3MBTL1, L3MBTL2, L3MBTL3, L3MBTL4, LACC1, LACTB, LACTB2, LACTB2-AS1, LACTBL1, LAD1, LAG3, LAGE3,
LAIR1, LAMA1, LAMA2, LAMA3, LAMA4, LAMA5, LAMA5-AS1, LAMB1, LAMB2, LAMB3, LAMC1, LAMC2, LAMC3, LAMP1, LAMP2, LAMP3, LAMP5-AS1, LAMTOR1, LAMTOR2, LAMTOR3, LAMTOR4, LAMTOR5, LAMTOR5-AS1, LANCL1, LANCL2,
LANCL3, LAP3, LAPTM4A, LAPTM4B, LAPTM5, LARGE-AS1, LARGE1, LARGE1-AS1, LARGE2, LARP1, LARP1B, LARP1BP1, LARP4, LARP4B, LARP4B-DT, LARP6, LARP7, LARS1, LARS2, LAS1L, LASP1, LAT, LATS1, LATS2, LAYN,
LBH, LBHD1, LBR, LBX1, LBX1-AS1, LBX2, LBX2-AS1, LCA5, LCA5L, LCAT, LCDR, LCE1D, LCE1E, LCE2A, LCE3A, LCE3D, LCEP4, LCIIAR, LCK, LCLAT1, LCMT1, LCMT1-AS1, LCMT2, LCN10, LCN12,
LCN1P1, LCN2, LCN6, LCN8, LCNL1, LCOR, LCORL, LCP1, LCTL, LDAF1, LDAH, LDB1, LDB3, LDC1P, LDHA, LDHAL6A, LDHB, LDHBP1, LDHC, LDHD, LDLR, LDLRAD1, LDLRAD2, LDLRAD3, LDLRAD4,
LDLRAD4-AS1, LDLRAP1, LDOC1, LEF1, LEF1-AS1, LEFTY1, LEFTY2, LEFTY3P, LEKR1, LELP1, LEMD1, LEMD2, LEMD3, LENEP, LENG1, LENG8, LENG8-AS1, LENG9, LEO1, LEP, LEPR, LEPROT, LEPROTL1, LETM1, LETM1P1,
LETM2, LETMD1, LETR1, LEUTX, LFNG, LGALS1, LGALS12, LGALS13, LGALS2, LGALS3, LGALS3BP, LGALS4, LGALS7B, LGALS8, LGALS9, LGALSL, LGI1, LGI2, LGI3, LGI4, LGMN, LGR4, LGR4-AS1, LGR5, LGR6,
LHB, LHCGR, LHFPL2, LHFPL3, LHFPL4, LHFPL5, LHFPL6, LHPP, LHX1, LHX1-DT, LHX2, LHX2-AS1, LHX3, LHX4, LHX5, LHX6, LHX9, LIAS, LIAT1, LIF, LIF-AS2, LIFR, LIFR-AS1, LIG1, LIG3,
LIG4, LILRA1, LILRA2, LILRA4, LILRA5, LILRA6, LILRB3, LILRB4, LILRP2, LIMA1, LIMCH1, LIMD1, LIMD2, LIME1, LIMK1, LIMK2, LIMS1, LIMS2, LIN28A, LIN28B, LIN28B-AS1, LIN37, LIN52, LIN54, LIN7A,
LIN7B, LIN7C, LIN9, LINC-PINT, LINC00028, LINC00106, LINC00114, LINC00160, LINC00161, LINC00165, LINC00173, LINC00229, LINC00237, LINC00240, LINC00244, LINC00254, LINC00261, LINC00278, LINC00302, LINC00327, LINC00330, LINC00334, LINC00336, LINC00339, LINC00354,
LINC00355, LINC00385, LINC00424, LINC00460, LINC00466, LINC00467, LINC00471, LINC00472, LINC00473, LINC00479, LINC00484, LINC00485, LINC00486, LINC00487, LINC00491, LINC00494, LINC00506, LINC00513, LINC00523, LINC00528, LINC00554, LINC00567, LINC00570, LINC00572, LINC00574,
LINC00605, LINC00606, LINC00607, LINC00612, LINC00620, LINC00628, LINC00629, LINC00648, LINC00652, LINC00654, LINC00656, LINC00658, LINC00662, LINC00665, LINC00667, LINC00668, LINC00671, LINC00676, LINC00680, LINC00682, LINC00685, LINC00689, LINC00690, LINC00847, LINC00850,
LINC00853, LINC00856, LINC00857, LINC00863, LINC00869, LINC00870, LINC00877, LINC00879, LINC00881, LINC00885, LINC00886, LINC00896, LINC00898, LINC00908, LINC00910, LINC00926, LINC00929, LINC00933, LINC00937, LINC00939, LINC00940, LINC00941, LINC00942, LINC00945, LINC00954,
LINC00957, LINC00958, LINC00964, LINC01003, LINC01007, LINC01011, LINC01012, LINC01016, LINC01018, LINC01029, LINC01056, LINC01066, LINC01089, LINC01093, LINC01095, LINC01097, LINC01100, LINC01115, LINC01116, LINC01117, LINC01124, LINC01126, LINC01128, LINC01132, LINC01134,
LINC01140, LINC01143, LINC01144, LINC01145, LINC01148, LINC01159, LINC01162, LINC01168, LINC01169, LINC01191, LINC01194, LINC01201, LINC01210, LINC01215, LINC01229, LINC01231, LINC01234, LINC01251, LINC01252, LINC01254, LINC01257, LINC01258, LINC01260, LINC01264, LINC01266,
LINC01270, LINC01271, LINC01273, LINC01275, LINC01276, LINC01278, LINC01285, LINC01287, LINC01298, LINC01300, LINC01305, LINC01310, LINC01315, LINC01322, LINC01332, LINC01336, LINC01342, LINC01347, LINC01348, LINC01353, LINC01356, LINC01359, LINC01366, LINC01391, LINC01395,
LINC01396, LINC01398, LINC01399, LINC01404, LINC01409, LINC01410, LINC01411, LINC01426, LINC01429, LINC01431, LINC01433, LINC01436, LINC01446, LINC01448, LINC01451, LINC01455, LINC01460, LINC01465, LINC01471, LINC01484, LINC01487, LINC01497, LINC01500, LINC01502, LINC01503,
LINC01508, LINC01511, LINC01516, LINC01518, LINC01535, LINC01538, LINC01547, LINC01550, LINC01554, LINC01558, LINC01562, LINC01569, LINC01572, LINC01574, LINC01581, LINC01582, LINC01585, LINC01586, LINC01600, LINC01605, LINC01606, LINC01607, LINC01623, LINC01627, LINC01629,
LINC01630, LINC01635, LINC01637, LINC01654, LINC01664, LINC01671, LINC01686, LINC01692, LINC01694, LINC01703, LINC01721, LINC01730, LINC01732, LINC01738, LINC01743, LINC01750, LINC01756, LINC01757, LINC01767, LINC01770, LINC01775, LINC01777, LINC01778, LINC01779, LINC01780,
LINC01800, LINC01815, LINC01816, LINC01818, LINC01819, LINC01833, LINC01843, LINC01844, LINC01852, LINC01864, LINC01890, LINC01902, LINC01904, LINC01910, LINC01914, LINC01925, LINC01946, LINC01947, LINC01956, LINC01961, LINC01962, LINC01964, LINC01970, LINC01978, LINC01979,
LINC01988, LINC01989, LINC01990, LINC01992, LINC01993, LINC02008, LINC02010, LINC02014, LINC02018, LINC02026, LINC02028, LINC02029, LINC02033, LINC02035, LINC02043, LINC02048, LINC02052, LINC02055, LINC02069, LINC02078, LINC02080, LINC02093, LINC02098, LINC02108, LINC02124,
LINC02125, LINC02128, LINC02139, LINC02148, LINC02160, LINC02166, LINC02168, LINC02171, LINC02175, LINC02179, LINC02193, LINC02202, LINC02205, LINC02210, LINC02210-CRHR1, LINC02223, LINC02226, LINC02236, LINC02245, LINC02251, LINC02260, LINC02268, LINC02271, LINC02280, LINC02281,
LINC02288, LINC02307, LINC02321, LINC02323, LINC02324, LINC02352, LINC02356, LINC02361, LINC02363, LINC02372, LINC02377, LINC02381, LINC02408, LINC02420, LINC02423, LINC02432, LINC02453, LINC02454, LINC02475, LINC02476, LINC02481, LINC02482, LINC02498, LINC02504, LINC02506,
LINC02519, LINC02525, LINC02541, LINC02542, LINC02550, LINC02569, LINC02572, LINC02577, LINC02579, LINC02583, LINC02590, LINC02593, LINC02603, LINC02608, LINC02609, LINC02610, LINC02611, LINC02613, LINC02614, LINC02615, LINC02620, LINC02621, LINC02623, LINC02633, LINC02643,
LINC02648, LINC02671, LINC02683, LINC02684, LINC02688, LINC02691, LINC02693, LINC02706, LINC02709, LINC02714, LINC02716, LINC02720, LINC02722, LINC02724, LINC02728, LINC02729, LINC02730, LINC02731, LINC02733, LINC02734, LINC02737, LINC02739, LINC02746, LINC02747, LINC02749,
LINC02753, LINC02762, LINC02766, LINC02774, LINC02777, LINC02798, LINC02800, LINC02818, LINC02828, LINC02831, LINC02833, LINC02845, LINC02846, LINC02851, LINC02863, LINC02870, LINC02872, LINC02873, LINC02875, LINC02882, LINC02891, LINC02893, LINC02897, LINC02901, LINC02909,
LINC02912, LINC02958, LINC02963, LINC02965, LINC02971, LINC02980, LINC02981, LINC02982, LINC02983, LINC02985, LINC02987, LINC02991, LINC03008, LINC03009, LINC03011, LINC03013, LINC03014, LINC03015, LINC03021, LINC03025, LINC03040, LINC03048, LINC03052, LINC03057, LINC03065,
LINC03082, LINC03095, LINC03099, LINC03100, LINC03126, LINC03133, LINC03143, LINC03146, LINC03235, LINGO1, LINGO1-AS2, LINGO1-AS3, LINS1, LIPA, LIPC, LIPE, LIPG, LIPT1, LIPT2, LIPT2-AS1, LITAF, LITATS1, LIX1, LIX1L, LIX1L-AS1,
LKAAEAR1, LLGL1, LLGL2, LLPH, LLPH-DT, LMAN1, LMAN1L, LMAN2, LMAN2L, LMBR1, LMBR1L, LMBRD1, LMBRD2, LMCD1, LMF1, LMF2, LMLN, LMNA, LMNB1, LMNB1-DT, LMNB2, LMNTD2, LMO1, LMO2, LMO4,
LMO7, LMO7-AS1, LMOD1, LMTK1, LMTK2, LMTK3, LMX1A, LMX1B, LMX1B-DT, LNC-LBCS, LNCATV, LNCEGFL7OS, LNCMB1, LNCOC1, LNCROPM, LNCTAM34A, LNP1, LNPEP, LNPK, LNX1, LNX1-AS1, LNX1-AS2, LNX2, LOC100128052, LOC100128079,
LOC100128093, LOC100128293, LOC100128548, LOC100128770, LOC100128833, LOC100129135, LOC100129144, LOC100129344, LOC100129422, LOC100129434, LOC100129616, LOC100130268, LOC100130357, LOC100130612, LOC100133252, LOC100287014, LOC100287148, LOC100287243, LOC100287290, LOC100287808, LOC100288001, LOC100288123, LOC100288172, LOC100288510, LOC100288590,
LOC100288637, LOC100288683, LOC100288853, LOC100289230, LOC100289479, LOC100418723, LOC100418768, LOC100419046, LOC100419318, LOC100419839, LOC100419928, LOC100419977, LOC100420020, LOC100420083, LOC100420127, LOC100420226, LOC100420336, LOC100420423, LOC100420583, LOC100420800, LOC100420944, LOC100421100, LOC100421116, LOC100421259, LOC100421658,
LOC100422398, LOC100422399, LOC100422497, LOC100422519, LOC100422622, LOC100505782, LOC100505942, LOC100506235, LOC100506474, LOC100506911, LOC100507053, LOC100507250, LOC100507384, LOC100507562, LOC100533643, LOC100533852, LOC100652758, LOC100996437, LOC100996660, LOC101926907, LOC101926948, LOC101927018, LOC101927040, LOC101927143, LOC101927237,
LOC101927259, LOC101927269, LOC101927344, LOC101927377, LOC101927413, LOC101927434, LOC101927495, LOC101927572, LOC101927575, LOC101927588, LOC101927608, LOC101927609, LOC101927657, LOC101927687, LOC101927702, LOC101927708, LOC101927769, LOC101927822, LOC101927839, LOC101927845, LOC101927993, LOC101928053, LOC101928087, LOC101928295, LOC101928450,
LOC101928499, LOC101928516, LOC101928525, LOC101928782, LOC101928796, LOC101928893, LOC101928965, LOC101929104, LOC101929270, LOC101929305, LOC101929308, LOC101929408, LOC101929470, LOC101929488, LOC101929536, LOC101929538, LOC101929566, LOC101929609, LOC101929657, LOC101929698, LOC101930041, LOC101930276, LOC102546299, LOC102723305, LOC102723324,
LOC102723413, LOC102723544, LOC102723838, LOC102723971, LOC102724023, LOC102724087, LOC102724135, LOC102724159, LOC102724434, LOC102724446, LOC102724511, LOC102724684, LOC102724710, LOC102724877, LOC102724929, LOC104613533, LOC105274304, LOC105369147, LOC105369167, LOC105369187, LOC105369306, LOC105369515, LOC105369728, LOC105369736, LOC105369885,
LOC105370024, LOC105370047, LOC105370061, LOC105370103, LOC105370169, LOC105370455, LOC105370489, LOC105370532, LOC105370645, LOC105370670, LOC105370777, LOC105370792, LOC105370802, LOC105370921, LOC105370941, LOC105370947, LOC105370969, LOC105371062, LOC105371083, LOC105371240, LOC105371430, LOC105371508, LOC105371559, LOC105371574, LOC105371712,
LOC105371757, LOC105371773, LOC105371789, LOC105371824, LOC105372066, LOC105372165, LOC105372244, LOC105372253, LOC105372266, LOC105372295, LOC105372321, LOC105372424, LOC105372430, LOC105372435, LOC105372441, LOC105372480, LOC105372558, LOC105372703, LOC105372705, LOC105372710, LOC105372725, LOC105372738, LOC105372969, LOC105372990, LOC105373346,
LOC105373418, LOC105373496, LOC105373888, LOC105373974, LOC105374042, LOC105374088, LOC105374308, LOC105374328, LOC105374655, LOC105374796, LOC105374971, LOC105374989, LOC105375342, LOC105375344, LOC105375523, LOC105375614, LOC105375743, LOC105375753, LOC105376060, LOC105376805, LOC105376892, LOC105376944, LOC105377155, LOC105377198, LOC105377261,
LOC105377329, LOC105377603, LOC105378044, LOC105378289, LOC105378482, LOC105379327, LOC107984010, LOC107984399, LOC107984588, LOC107984643, LOC107984851, LOC107984948, LOC107985020, LOC107985101, LOC107985532, LOC107985535, LOC107986277, LOC107986448, LOC107986837, LOC107987282, LOC110467521, LOC110467522, LOC112267992, LOC112268198, LOC112268270,
LOC112268411, LOC115308161, LOC122526780, LOC124900179, LOC124900180, LOC124900193, LOC124900203, LOC124900217, LOC124900228, LOC124900246, LOC124900275, LOC124900297, LOC124900316, LOC124900339, LOC124900369, LOC124900372, LOC124900375, LOC124900394, LOC124900398, LOC124900414, LOC124900430, LOC124900433, LOC124900457, LOC124900469, LOC124900472,
LOC124900473, LOC124900476, LOC124900516, LOC124900517, LOC124900521, LOC124900540, LOC124900557, LOC124900637, LOC124900887, LOC124901186, LOC124901189, LOC124901355, LOC124901405, LOC124901582, LOC124901619, LOC124902076, LOC124902105, LOC124902108, LOC124902280, LOC124902338, LOC124902439, LOC124902453, LOC124902629, LOC124902723, LOC124902769,
LOC124902815, LOC124902824, LOC124902923, LOC124903031, LOC124903387, LOC124903398, LOC124903523, LOC124903567, LOC124903574, LOC124903590, LOC124903629, LOC124903667, LOC124903670, LOC124903750, LOC124903852, LOC124903931, LOC124903956, LOC124904039, LOC124904048, LOC124904072, LOC124904152, LOC124904154, LOC124904242, LOC124904411, LOC124904441,
LOC124904522, LOC124904535, LOC124904542, LOC124904544, LOC124904553, LOC124904631, LOC124904642, LOC124904686, LOC124904695, LOC124904701, LOC124904767, LOC124904795, LOC124904809, LOC124904880, LOC124904890, LOC124904917, LOC124904972, LOC124905040, LOC124905068, LOC124905069, LOC124905119, LOC124905134, LOC124905176, LOC124905258, LOC124905716,
LOC124905951, LOC124906002, LOC124906147, LOC124906209, LOC124906346, LOC124906685, LOC124906712, LOC124906892, LOC124907725, LOC124907880, LOC124907890, LOC124908064, LOC124909376, LOC127814295, LOC283683, LOC284788, LOC286177, LOC317727, LOC339966, LOC340512, LOC375196, LOC388282, LOC389199, LOC392145, LOC392266,
LOC400026, LOC400622, LOC400627, LOC402192, LOC613206, LOC642361, LOC643381, LOC644269, LOC645482, LOC645967, LOC646012, LOC646112, LOC646548, LOC651644, LOC729654, LOC729732, LOC730098, LOC730338, LOC730668, LOH12CR2, LONP1, LONP2, LONRF1, LONRF2P1, LONRF3,
LOX, LOXHD1, LOXL1-AS1, LOXL2, LOXL3, LOXL4, LPA, LPAR1, LPAR2, LPAR3, LPAR5, LPAR6, LPCAT1, LPCAT3, LPCAT4, LPGAT1, LPGAT1-AS1, LPIN1, LPIN2, LPIN3, LPL, LPP, LPP-AS2, LPXN, LRAT,
LRATD1, LRATD2, LRBA, LRCH1, LRCH3, LRCH4, LRCOL1, LRFN2, LRFN3, LRFN4, LRFN5, LRG1, LRGUK, LRIF1, LRIG1, LRIG2, LRIG2-DT, LRIG3, LRIG3-DT, LRMDA, LRP1, LRP10, LRP11, LRP12, LRP2,
LRP2BP, LRP3, LRP4, LRP4-AS1, LRP5, LRP5L, LRP6, LRP8, LRPAP1, LRPPRC, LRR1, LRRC1, LRRC10B, LRRC14, LRRC14B, LRRC17, LRRC19, LRRC2, LRRC20, LRRC23, LRRC24, LRRC25, LRRC26, LRRC27, LRRC28,
LRRC3, LRRC3-DT, LRRC32, LRRC34, LRRC36, LRRC37A11P, LRRC37A17P, LRRC37A3, LRRC37A5P, LRRC37A6P, LRRC37A7P, LRRC37B, LRRC38, LRRC3B, LRRC4, LRRC40, LRRC41, LRRC42, LRRC43, LRRC45, LRRC46, LRRC47, LRRC49, LRRC4B, LRRC4C,
LRRC51, LRRC52, LRRC52-AS1, LRRC55, LRRC56, LRRC57, LRRC58, LRRC59, LRRC61, LRRC63, LRRC7, LRRC71, LRRC72, LRRC73, LRRC74A, LRRC74B, LRRC75A, LRRC75B, LRRC77P, LRRC78P, LRRC8A, LRRC8B, LRRC8C, LRRC8C-DT, LRRC8D,
LRRC8E, LRRC9, LRRCC1, LRRD1, LRRFIP1, LRRFIP2, LRRIQ1, LRRIQ3, LRRIQ4, LRRK1, LRRK2, LRRN1, LRRN2, LRRN3, LRRN4, LRRTM1, LRRTM2, LRSAM1, LRTM1, LRTM2, LRWD1, LSAMP, LSG1, LSM1, LSM10,
LSM11, LSM12, LSM14A, LSM14B, LSM2, LSM3, LSM4, LSM5, LSM6, LSM7, LSM8, LSP1, LSP1P2, LSR, LSS, LST1, LTA4H, LTAP1, LTB4R, LTB4R2, LTBP1, LTBP2, LTBP3, LTBP4, LTBR,
LTC4S, LTF, LTK, LTN1, LTO1, LTV1, LUC7L, LUC7L2, LUC7L3, LUCAT1, LUM, LURAP1, LURAP1L, LUZP1, LUZP2, LXN, LY6E, LY6G5C, LY6G6D, LY6G6F, LY6G6F-LY6G6D, LY6H, LY6K, LY6S-AS1, LY75,
LY75-CD302, LYAR, LYG1, LYL1, LYN, LYNX1, LYPD1, LYPD3, LYPD4, LYPD5, LYPD6, LYPD6B, LYPLA1, LYPLA2, LYPLAL1, LYPLAL1-DT, LYRM1, LYRM2, LYRM4, LYRM7, LYRM9, LYSET, LYSMD1, LYSMD2, LYSMD3,
LYSMD4, LYST, LYST-AS1, LYZ, LYZL6, LZIC, LZTFL1, LZTR1, LZTS1, LZTS2, LZTS3, M1AP, M6PR, MAB21L4, MACF1, MACIR, MACO1, MACROD1, MACROD2, MACROD2-AS1, MACROD2-IT1, MACROH2A1, MACROH2A2, MAD1L1, MAD2L1,
MAD2L1BP, MAD2L2, MADCAM1, MADD, MAEA, MAEL, MAF, MAF1, MAFA, MAFB, MAFF, MAFG, MAFG-AS1, MAFK, MAFTRR, MAG, MAGEA12, MAGEB2, MAGED2, MAGEF1, MAGEH1, MAGI1, MAGI2-AS3, MAGI3, MAGIX,
MAGOH, MAGOH-DT, MAGOHB, MAGT1, MAHAC, MAIP1, MAJIN, MAK, MAK16, MAL2, MALAT1, MALL, MALRD1, MALSU1, MALT1, MALT1-AS1, MAMDC2-AS1, MAMDC4, MAML1, MAML3, MAMLD1, MAMSTR, MAN1A1, MAN1A2, MAN1B1,
MAN1B1-DT, MAN1C1, MAN2A1, MAN2A2, MAN2B1, MAN2B2, MAN2C1, MANBA, MANBAL, MANEA, MANEA-DT, MANEAL, MANF, MANSC1, MAOA, MAP10, MAP1A, MAP1B, MAP1LC3A, MAP1LC3B, MAP1LC3B2, MAP1S, MAP2, MAP2K1, MAP2K2,
MAP2K3, MAP2K4, MAP2K4P1, MAP2K5, MAP2K5-DT, MAP2K6, MAP2K7, MAP3K1, MAP3K10, MAP3K11, MAP3K12, MAP3K13, MAP3K14, MAP3K15, MAP3K2, MAP3K2-DT, MAP3K20, MAP3K20-AS1, MAP3K21, MAP3K3, MAP3K4, MAP3K4-AS1, MAP3K5, MAP3K6, MAP3K7,
MAP3K7CL, MAP3K8, MAP3K9, MAP3K9-DT, MAP4, MAP4K1, MAP4K1-AS1, MAP4K2, MAP4K3, MAP4K3-DT, MAP4K4, MAP4K5, MAP6, MAP6D1, MAP7, MAP7-AS1, MAP7D1, MAP7D2, MAP7D3, MAP9, MAPDA, MAPK1, MAPK10, MAPK11, MAPK12,
MAPK13, MAPK14, MAPK15, MAPK1IP1L, MAPK3, MAPK4, MAPK6, MAPK6-DT, MAPK7, MAPK8, MAPK8IP1, MAPK8IP2, MAPK8IP3, MAPK9, MAPK9-DT, MAPKAP1, MAPKAPK2, MAPKAPK3, MAPKAPK5, MAPKAPK5-AS1, MAPKBP1, MAPRE1, MAPRE2, MAPRE3, MAPT,
MAPT-IT1, MARCHF10, MARCHF10-DT, MARCHF11, MARCHF2, MARCHF3, MARCHF4, MARCHF5, MARCHF6, MARCHF6-DT, MARCHF7, MARCHF8, MARCHF9, MARCKS, MARCKSL1, MARCO, MARF1, MARK1, MARK2, MARK2P19, MARK3, MARK4, MARS1, MARS2, MARVELD1,
MARVELD2, MARVELD3, MAS1, MASCRNA, MAST1, MAST2, MAST3, MAST4, MASTL, MAT1A, MAT2A, MAT2B, MATCAP1, MATCAP2, MATK, MATN1, MATN1-AS1, MATN2, MATN3, MATN4, MATR3, MAU2, MAVS, MAX, MAZ,
MB, MBD1, MBD2, MBD3, MBD3L1, MBD4, MBD5, MBD6, MBIP, MBL1P, MBLAC1, MBLAC2, MBNL1, MBNL1-AS1, MBNL3, MBOAT1, MBOAT2, MBOAT7, MBP, MBTD1, MBTPS1, MBTPS2, MC1R, MC2R, MC5R,
MCAM, MCAT, MCC, MCCC1, MCCC2, MCEE, MCF2, MCF2L, MCF2L2, MCF2L2P1, MCFD2, MCFD2-AS1, MCHR1, MCIDAS, MCL1, MCM10, MCM2, MCM3, MCM3AP, MCM3AP-AS1, MCM4, MCM5, MCM6, MCM7, MCM8,
MCM8-AS1, MCM9, MCMBP, MCMDC2, MCOLN1, MCOLN2, MCOLN3, MCPH1, MCPH1-DT, MCRIP1, MCRIP2, MCRS1, MCTP1, MCTP2, MCTS1, MCTS2, MCU, MCUB, MCUR1, MDC1, MDFI, MDFIC, MDGA1, MDGA2, MDH1,
MDH1B, MDH2, MDK, MDM2, MDM4, MDN1, MDP1, MDS2, ME1, ME2, ME3, MEA1, MEAF6, MEAK7, MECOM, MECOM-AS1, MECP2, MECR, MED1, MED10, MED11, MED12, MED12L, MED13, MED13L,
MED14, MED15, MED16, MED17, MED18, MED19, MED20, MED21, MED22, MED23, MED24, MED25, MED26, MED27, MED28, MED28-DT, MED28P2, MED29, MED30, MED31, MED4, MED6, MED7, MED8, MED9,
MEDAG, MEF2A, MEF2C, MEF2C-AS1, MEF2D, MEG3, MEGF10, MEGF11, MEGF6, MEGF8, MEGF9, MEI1, MEIG1, MEIKIN, MEIOB, MEIOC, MEIOSIN, MEIS1, MEIS1-AS2, MEIS2, MEIS3, MEIS3P2, MELK, MELTF, MELTF-AS1,
MEMO1, MEMO1P4, MEN1, MEOX1, MEPCE, MERTK, MESD, MESP1, MESP2, MEST, MESTIT1, MET, METAP1, METAP1D, METAP2, Metazoa_SRP, METRN, METRNL, METTL1, METTL13, METTL14, METTL14-DT, METTL15, METTL16, METTL17,
METTL18, METTL21A, METTL21AP1, METTL22, METTL23, METTL24, METTL25, METTL25B, METTL26, METTL27, METTL2A, METTL2B, METTL3, METTL4, METTL5, METTL6, METTL8, METTL9, MEX3A, MEX3B, MEX3C, MEX3D, MFAP1, MFAP2, MFAP3,
MFAP4, MFF, MFF-DT, MFGE8, MFHAS1, MFN1, MFN2, MFNG, MFSD1, MFSD11, MFSD12, MFSD2A, MFSD2B, MFSD6, MFSD6L, MFSD8, MGA, MGAM2, MGARP, MGAT1, MGAT2, MGAT3, MGAT4A, MGAT4B, MGAT4C,
MGAT4D, MGAT5, MGAT5B, MGC12916, MGC16275, MGLL, MGME1, MGMT, MGP, MGRN1, MGST1, MGST2, MGST3, MHENCR, MIA, MIA2, MIA2-AS1, MIA3, MIAT, MIATNB, MIB1, MIB2, MICA, MICA-AS1, MICAL1,
MICAL2, MICAL3, MICALL1, MICALL2, MICB, MICOS10, MICOS10-DT, MICOS13, MICU1, MICU2, MICU3, MID1, MID1IP1, MIDEAS, MIDEAS-AS1, MIDN, MIEF1, MIEF2, MIEN1, MIER1, MIER2, MIER3, MIF, MIF4GD, MIF4GD-DT,
MIGA1, MIGA2, MIIP, MILIP, MILR1, MIMS1, MIMS2, MIMT1, MINAR1, MINCR, MINDY1, MINDY2, MINDY2-DT, MINDY3, MINDY4, MINK1, MINPP1, MIOS, MIOX, MIOXP1, MIP, MIPEP, MIPEPP3, MIPOL1, MIR1-1HG,
MIR100HG, MIR106AHG, MIR1180, MIR1203, MIR1205, MIR1207, MIR1208, MIR1224, MIR1225, MIR1226, MIR1229, MIR122HG, MIR1237, MIR124-1HG, MIR124-2HG, MIR124-3, MIR1244-4, MIR1250, MIR1253, MIR1258, MIR126, MIR1260B, MIR1271, MIR1284, MIR1285-1,
MIR1286, MIR1288, MIR1289-1, MIR129-2, MIR1302-3, MIR1302-7, MIR130A, MIR130AHG, MIR132, MIR1322, MIR1343, MIR137HG, MIR138-1, MIR141, MIR142HG, MIR145, MIR146B, MIR1470, MIR1471, MIR148A, MIR148B, MIR149, MIR150, MIR152, MIR153-1,
MIR1538, MIR155HG, MIR17HG, MIR181A2HG, MIR181C, MIR181D, MIR182, MIR1827, MIR185, MIR190B, MIR191, MIR1915, MIR1915HG, MIR193A, MIR193B, MIR193BHG, MIR194-2HG, MIR196A2, MIR1976, MIR199B, MIR200A, MIR200B, MIR200C, MIR200CHG, MIR202HG,
MIR203A, MIR208B, MIR210, MIR210HG, MIR2113HG, MIR2116, MIR212, MIR219A1, MIR219A2HG, MIR223HG, MIR2276, MIR22HG, MIR301B, MIR302D, MIR3074, MIR30B, MIR30D, MIR3116-2, MIR3124, MIR3126, MIR3131, MIR3139, MIR3142HG, MIR3143, MIR3150BHG,
MIR3151, MIR3153, MIR3154, MIR3155A, MIR3158-2, MIR3165, MIR3176, MIR3178, MIR3180-4, MIR3181, MIR3183, MIR3185, MIR3186, MIR3187, MIR3188, MIR3189, MIR3190, MIR3193, MIR3195, MIR3196, MIR3199-2, MIR31HG, MIR320A, MIR323B, MIR325HG,
MIR326, MIR331, MIR345, MIR34AHG, MIR34B, MIR34C, MIR3529, MIR3613, MIR3617, MIR3619, MIR3621, MIR3622B, MIR3646, MIR3649, MIR3659, MIR3659HG, MIR365A, MIR365BHG, MIR3661, MIR3663, MIR3665, MIR3667HG, MIR367, MIR3678, MIR3681HG,
MIR371A, MIR372, MIR375, MIR378A, MIR378D2HG, MIR378J, MIR3912, MIR3913-1, MIR3918, MIR3927, MIR3928, MIR3934, MIR3936HG, MIR3939, MIR3943, MIR3944, MIR425, MIR4251, MIR4252, MIR4258, MIR4259, MIR4270, MIR4281, MIR4285, MIR429,
MIR4300HG, MIR4306, MIR4309, MIR4310, MIR4311, MIR4312, MIR4322, MIR4323, MIR4326, MIR4420, MIR4421, MIR4425, MIR4432HG, MIR4434, MIR4435-2HG, MIR4437, MIR4441, MIR4449, MIR4453HG, MIR4455, MIR4456, MIR4458HG, MIR4462, MIR4466, MIR4470,
MIR4472-2, MIR4473, MIR4475, MIR4477A, MIR4479, MIR4482, MIR4483, MIR4487, MIR4488, MIR4489, MIR4492, MIR4497, MIR4498, MIR4499, MIR449C, MIR4500HG, MIR4505, MIR4507, MIR4512, MIR4513, MIR4515, MIR4518, MIR4519, MIR451B, MIR4521,
MIR4522, MIR4525, MIR4530, MIR4531, MIR4536-1, MIR4538, MIR4539, MIR454, MIR4540, MIR4634, MIR4635, MIR4638, MIR4655, MIR4659A, MIR4659B, MIR4663, MIR4664, MIR4665, MIR4668, MIR4672, MIR4673, MIR4674, MIR4690, MIR4695, MIR4706,
MIR4708, MIR4710, MIR4711, MIR4715, MIR4716, MIR4725, MIR4726, MIR4727, MIR4728, MIR4729, MIR4731, MIR4733, MIR4733HG, MIR4734, MIR4736, MIR4739, MIR4740, MIR4754, MIR4757, MIR4766, MIR4767, MIR4777, MIR4783, MIR4787, MIR4795

Factor: ZBTB7A (zinc finger and BTB domain containing 7A)
